Osteonecrosis
Homo sapiens, Enrichr library PhenGenI Association 2021

Set type: genes mapped to variants associated with a trait
Resource: https://www.ncbi.nlm.nih.gov/gap/phegeni

Genes (33):
ARL2BPP7, CBX4, CCND2, CSGALNACT1, CWC27, CYP2C8, GRIK1, HGF, HMGB1P41, KCNMA1, KLF14, LINC00347, LINC00381, LSP1P3, MTND3P4, NARF, NPM1P17, NTM, OSTF1, OTX2P1, PAG1, PPP1R9A, PURPL, RAPGEF5, RNA5SP142,
RPL18P9, RPL32P14, RPL36AP21, SEMA3C, SNX19, TBC1D16, TSGA13, ZFHX3
